Organism: Homo sapiens
Source: Enrichr library DisGeNET
Set type: genes associated with a disease
Resource: https://www.disgenet.org

Genes (10):
NOS2 IGF2 NOS1 SHISA8 FLT4 GNAQ IL6 WDR19 C5AR1 BRAF

Gene set: Pyogenic granuloma
